COMPOUND 25AP [PMID: 37796543]
Homo sapiens, DGIdb

Targets (9):
- JAK1 (Janus kinase 1): inhibitor; GuideToPharmacology
- FLT3 (fms related receptor tyrosine kinase 3): inhibitor; GuideToPharmacology
- TYK2 (tyrosine kinase 2): inhibitor; GuideToPharmacology
- BRD4 (bromodomain containing 4): inhibitor; GuideToPharmacology
- JAK3 (Janus kinase 3): inhibitor; GuideToPharmacology
- HDAC6 (histone deacetylase 6): inhibitor; GuideToPharmacology
- JAK2 (Janus kinase 2): inhibitor; GuideToPharmacology
- HDAC1 (histone deacetylase 1): inhibitor; GuideToPharmacology
- HDAC8 (histone deacetylase 8): inhibitor; GuideToPharmacology
